Organism: Danio rerio
Source: Gene Ontology annotations
Aspect: cellular component
Evidence codes: IBA biological aspect of ancestor; IDA direct assay; IEA electronic annotation; ISS sequence or structural similarity

Genes annotated directly (6):
- arl3b (ARF like GTPase 3b): located in, ISS
- poc5 (POC5 centriolar protein homolog (Chlamydomonas)): located in, IDA PMID:29272404
- rp1l1a (rp1 like 1a): is active in, IBA
- rp1l1b (rp1 like 1b): is active in, IBA
- toporsa (topoisomerase I binding, arginine/serine-rich a): located in, IEA
- toporsb (topoisomerase I binding, arginine/serine-rich b): located in, IEA

Further genes annotated to more specific terms (1):
spata7

GO term: photoreceptor connecting cilium
The portion of the photoreceptor cell cilium linking the photoreceptor inner and outer segments. It's considered to be equivalent to the ciliary transition zone.
Identifier: GO:0032391
Parent terms: is a ciliary transition zone; part of photoreceptor cell cilium
Child terms with annotated genes: photoreceptor distal connecting cilium (1)
